Phenotype: Nailfold capillary tortuosity
Species: Homo sapiens
Database: Human Phenotype Ontology gene annotations
Description: An increased number of turns of the blood vessels of the nailfold with a charactereistic winded or twisted appearance of the blood vessels.
Identifier: HP:0033250
Parent terms: is a Abnormal nail morphology

Genes with this phenotype in their diseases (3):
- ANGPT1 (angiopoietin 1): angioedema, hereditary, 5 (OMIM:619361)
- MYOF (myoferlin): angioedema, hereditary, 7 (OMIM:619366)
- STING1 (stimulator of interferon response cGAMP interactor 1): STING-associated vasculopathy with onset in infancy (OMIM:615934, 3/3)
